# abnormal neuronal stem cell physiology

Organism: Mus musculus
Source: Mouse Genome Informatics, Mammalian Phenotype annotations of single-gene genotypes

any functional anomaly of an undifferentiated cell that originates from the neuroectoderm and has the capacity both to perpetually self-renew without differentiating and to generate multiple types of lineage-restricted progenitors

Genes whose perturbation gives this phenotype (4):
- Lncpnky (lncRNA Pou3f2 adjacent neural key regulator): Gm30731<tm1.2Dalm>/Gm30731<tm1.2Dalm> PMID:31112699
- Mettl14 (methyltransferase 14, N6-adenosine-methyltransferase subunit): Mettl14<tm1.2Czhao>/Mettl14<tm1.2Czhao> PMID:29335608
- Supt16 (SPT16, facilitates chromatin remodeling subunit): Supt16<em1Hguo>/Supt16<+> PMID:36226587
- Zfp521 (zinc finger protein 521): Zfp521<tm1Nohk>/Zfp521<tm1Nohk> PMID:24676388

Further genes annotated to more specific terms (12):
Fut9, Dnmt1, Eid1, Ecrg4, Thoc2, Trim71, Igf2bp1, Ptprt, Vcp, Col1a1, Mir582, Septin14

Identifier: MP:0012204
Synonyms: abnormal neural stem cell physiology
Parent terms: is a abnormal nervous system physiology
Child terms with annotated genes: abnormal neuronal stem cell self-renewal (13)
